GO term: regulation of exocyst assembly
Species: Mus musculus
Database: Gene Ontology annotations
Description: Any process that modulates the frequency, rate or extent of exocyst assembly.
Identifier: GO:0001928
Parent terms: is a regulation of protein-containing complex assembly
Regulates: regulates exocyst assembly
Aspect: biological process
Evidence codes: IMP mutant phenotype; ISO sequence orthology; ISS sequence or structural similarity

Genes annotated directly (2):
- Ncam1 (neural cell adhesion molecule 1): acts upstream of or within, IMP (regulates exocyst assembly) PMID:21389209
- Ralb (Ras like proto-oncogene B): involved in, ISS; ISO
